NR2C2 (Homo sapiens): relations recorded in MSigDB transcription factor motif sets

NR2C2 has its expression controlled by ELF1; ESR1; ESRRA; FOXO1; FOXO4; HNF4A; HSF1; HSF2; NR1H4; ONECUT1; POU2F1; SOX5; SPI1; TFAP2A; TFAP2C; YY1.